RSC-type complex (GO:0016586)
Homo sapiens, miEAA, GO Annotations indirect mature

microRNAs (344):
hsa-let-7a-5p, hsa-let-7b-5p, hsa-let-7c-5p, hsa-let-7e-5p, hsa-let-7f-5p, hsa-let-7i-3p, hsa-miR-1-3p, hsa-miR-100-5p, hsa-miR-101-3p, hsa-miR-103a-3p, hsa-miR-106b-3p, hsa-miR-107, hsa-miR-1184, hsa-miR-1200, hsa-miR-1205, hsa-miR-1226-3p, hsa-miR-1229-3p, hsa-miR-124-3p, hsa-miR-1256, hsa-miR-125b-5p, hsa-miR-126-5p, hsa-miR-1260a, hsa-miR-1260b, hsa-miR-1266-5p, hsa-miR-127-5p,
hsa-miR-1275, hsa-miR-128-3p, hsa-miR-1294, hsa-miR-1295a, hsa-miR-1296-5p, hsa-miR-1303, hsa-miR-1307-3p, hsa-miR-132-3p, hsa-miR-138-5p, hsa-miR-139-5p, hsa-miR-140-3p, hsa-miR-141-5p, hsa-miR-143-3p, hsa-miR-145-5p, hsa-miR-155-5p, hsa-miR-15b-5p, hsa-miR-16-5p, hsa-miR-17-3p, hsa-miR-181a-5p, hsa-miR-181b-5p, hsa-miR-181c-5p, hsa-miR-181d-5p, hsa-miR-1827, hsa-miR-186-5p, hsa-miR-188-3p,
hsa-miR-18a-5p, hsa-miR-191-3p, hsa-miR-1910-3p, hsa-miR-192-3p, hsa-miR-192-5p, hsa-miR-194-5p, hsa-miR-196a-3p, hsa-miR-196a-5p, hsa-miR-19a-3p, hsa-miR-19b-3p, hsa-miR-200b-3p, hsa-miR-200c-3p, hsa-miR-203a-3p, hsa-miR-206, hsa-miR-21-5p, hsa-miR-212-3p, hsa-miR-214-5p, hsa-miR-215-5p, hsa-miR-216a-3p, hsa-miR-216a-5p, hsa-miR-218-5p, hsa-miR-221-3p, hsa-miR-222-3p, hsa-miR-222-5p, hsa-miR-223-3p,
hsa-miR-23b-3p, hsa-miR-24-3p, hsa-miR-2467-5p, hsa-miR-25-3p, hsa-miR-26b-5p, hsa-miR-29b-3p, hsa-miR-300, hsa-miR-302a-3p, hsa-miR-302b-3p, hsa-miR-302c-3p, hsa-miR-302d-3p, hsa-miR-302e, hsa-miR-30a-5p, hsa-miR-30b-5p, hsa-miR-30c-5p, hsa-miR-30d-5p, hsa-miR-30e-5p, hsa-miR-3129-3p, hsa-miR-3130-3p, hsa-miR-3140-5p, hsa-miR-3156-3p, hsa-miR-3158-5p, hsa-miR-3160-3p, hsa-miR-3175, hsa-miR-3176,
hsa-miR-3179, hsa-miR-3182, hsa-miR-3183, hsa-miR-3185, hsa-miR-3188, hsa-miR-3202, hsa-miR-320a-3p, hsa-miR-320c, hsa-miR-324-5p, hsa-miR-326, hsa-miR-328-3p, hsa-miR-329-5p, hsa-miR-33a-5p, hsa-miR-33b-5p, hsa-miR-342-5p, hsa-miR-34a-5p, hsa-miR-34b-3p, hsa-miR-3529-3p, hsa-miR-3611, hsa-miR-3612, hsa-miR-3613-3p, hsa-miR-3672, hsa-miR-3680-3p, hsa-miR-3681-3p, hsa-miR-3686,
hsa-miR-3692-5p, hsa-miR-371a-5p, hsa-miR-371b-5p, hsa-miR-372-3p, hsa-miR-372-5p, hsa-miR-373-3p, hsa-miR-373-5p, hsa-miR-374a-5p, hsa-miR-375-3p, hsa-miR-376a-2-5p, hsa-miR-376a-5p, hsa-miR-378a-3p, hsa-miR-381-3p, hsa-miR-382-3p, hsa-miR-3910, hsa-miR-3912-3p, hsa-miR-3928-5p, hsa-miR-3973, hsa-miR-3975, hsa-miR-409-3p, hsa-miR-412-3p, hsa-miR-423-3p, hsa-miR-424-3p, hsa-miR-425-5p, hsa-miR-4260,
hsa-miR-4271, hsa-miR-4277, hsa-miR-4282, hsa-miR-4289, hsa-miR-4301, hsa-miR-4316, hsa-miR-432-3p, hsa-miR-4324, hsa-miR-4327, hsa-miR-4328, hsa-miR-4329, hsa-miR-4426, hsa-miR-4464, hsa-miR-4467, hsa-miR-4474-3p, hsa-miR-4476, hsa-miR-4477a, hsa-miR-4487, hsa-miR-4490, hsa-miR-4499, hsa-miR-4501, hsa-miR-450a-2-3p, hsa-miR-450b-5p, hsa-miR-4518, hsa-miR-4525,
hsa-miR-4528, hsa-miR-455-3p, hsa-miR-4647, hsa-miR-4659a-3p, hsa-miR-4659b-3p, hsa-miR-4662b, hsa-miR-4663, hsa-miR-4665-5p, hsa-miR-4667-3p, hsa-miR-4684-5p, hsa-miR-4691-5p, hsa-miR-4695-5p, hsa-miR-4698, hsa-miR-4699-5p, hsa-miR-4705, hsa-miR-4719, hsa-miR-4723-3p, hsa-miR-4723-5p, hsa-miR-4725-3p, hsa-miR-4748, hsa-miR-4761-3p, hsa-miR-4770, hsa-miR-4774-5p, hsa-miR-4793-3p, hsa-miR-483-5p,
hsa-miR-484, hsa-miR-485-3p, hsa-miR-485-5p, hsa-miR-487b-3p, hsa-miR-490-3p, hsa-miR-493-3p, hsa-miR-493-5p, hsa-miR-5010-5p, hsa-miR-503-3p, hsa-miR-506-3p, hsa-miR-507, hsa-miR-513c-5p, hsa-miR-514b-5p, hsa-miR-516a-3p, hsa-miR-516b-3p, hsa-miR-5193, hsa-miR-5195-3p, hsa-miR-520a-3p, hsa-miR-520b-3p, hsa-miR-520c-3p, hsa-miR-520d-3p, hsa-miR-520e-3p, hsa-miR-520f-5p, hsa-miR-520g-3p, hsa-miR-520h,
hsa-miR-524-3p, hsa-miR-525-3p, hsa-miR-544a, hsa-miR-544b, hsa-miR-545-5p, hsa-miR-548aa, hsa-miR-548ac, hsa-miR-548ae-3p, hsa-miR-548ah-3p, hsa-miR-548aj-3p, hsa-miR-548am-3p, hsa-miR-548ap-3p, hsa-miR-548aq-3p, hsa-miR-548bb-3p, hsa-miR-548d-3p, hsa-miR-548h-3p, hsa-miR-548j-3p, hsa-miR-548l, hsa-miR-548n, hsa-miR-548t-3p, hsa-miR-548x-3p, hsa-miR-548z, hsa-miR-557, hsa-miR-5571-5p, hsa-miR-5572,
hsa-miR-558, hsa-miR-5583-5p, hsa-miR-5584-3p, hsa-miR-5681a, hsa-miR-5682, hsa-miR-5698, hsa-miR-570-3p, hsa-miR-5702, hsa-miR-571, hsa-miR-585-5p, hsa-miR-605-3p, hsa-miR-605-5p, hsa-miR-6071, hsa-miR-6077, hsa-miR-6088, hsa-miR-615-3p, hsa-miR-616-5p, hsa-miR-619-3p, hsa-miR-624-3p, hsa-miR-626, hsa-miR-644a, hsa-miR-6499-3p, hsa-miR-650, hsa-miR-6505-5p, hsa-miR-6507-3p,
hsa-miR-6510-3p, hsa-miR-6511a-5p, hsa-miR-6516-5p, hsa-miR-665, hsa-miR-671-5p, hsa-miR-6728-3p, hsa-miR-6738-3p, hsa-miR-6748-3p, hsa-miR-6749-3p, hsa-miR-6751-5p, hsa-miR-6769b-3p, hsa-miR-6770-3p, hsa-miR-6772-5p, hsa-miR-6777-5p, hsa-miR-6780b-5p, hsa-miR-6783-5p, hsa-miR-6792-3p, hsa-miR-6795-3p, hsa-miR-6803-5p, hsa-miR-6806-3p, hsa-miR-6807-5p, hsa-miR-6808-5p, hsa-miR-6840-3p, hsa-miR-6861-5p, hsa-miR-6864-3p,
hsa-miR-6870-3p, hsa-miR-6870-5p, hsa-miR-6872-3p, hsa-miR-6873-5p, hsa-miR-6875-3p, hsa-miR-6876-3p, hsa-miR-6876-5p, hsa-miR-6878-5p, hsa-miR-6884-5p, hsa-miR-6887-3p, hsa-miR-6888-5p, hsa-miR-6889-5p, hsa-miR-6890-3p, hsa-miR-6893-5p, hsa-miR-7-1-3p, hsa-miR-7-2-3p, hsa-miR-7-5p, hsa-miR-7109-3p, hsa-miR-7109-5p, hsa-miR-7110-3p, hsa-miR-7111-3p, hsa-miR-7111-5p, hsa-miR-7160-5p, hsa-miR-7162-5p, hsa-miR-744-5p,
hsa-miR-7844-5p, hsa-miR-802, hsa-miR-8063, hsa-miR-8065, hsa-miR-8066, hsa-miR-8077, hsa-miR-873-3p, hsa-miR-873-5p, hsa-miR-877-3p, hsa-miR-92a-3p, hsa-miR-92b-3p, hsa-miR-93-3p, hsa-miR-93-5p, hsa-miR-937-5p, hsa-miR-940, hsa-miR-942-5p, hsa-miR-9500, hsa-miR-98-5p, hsa-miR-99a-5p
